# GOBP_NEGATIVE_REGULATION_OF_G_PROTEIN_COUPLED_RECEPTOR_SIGNALING_PATHWAY

Organism: Homo sapiens
Source: MSigDB 2026.2.Hs, GO biological process

negative regulation of G protein-coupled receptor signaling pathway

Members (79):
- ACKR5 (atypical chemokine receptor 5)
- ADA (adenosine deaminase)
- ADM (adrenomedullin)
- ADRB2 (adrenoceptor beta 2)
- AGRP (agouti related neuropeptide)
- APELA (apelin receptor early endogenous ligand)
- APLN (apelin)
- APLNR (apelin receptor)
- APLP1 (amyloid beta precursor like protein 1)
- APP (amyloid beta precursor protein)
- ARR3 (arrestin 3)
- ARRB1 (arrestin beta 1)
- ARRB2 (arrestin beta 2)
- ASIP (agouti signaling protein)
- ATP2B4 (ATPase plasma membrane Ca2+ transporting 4)
- BECN2 (beclin 2)
- BICD1 (BICD cargo adaptor 1)
- CALCA (calcitonin related polypeptide alpha)
- CCL5 (C-C motif chemokine ligand 5)
- CRTC3 (CREB regulated transcription coactivator 3)
- CRY1 (cryptochrome circadian regulator 1)
- CXCL8 (C-X-C motif chemokine ligand 8)
- DRD2 (dopamine receptor D2)
- DRD3 (dopamine receptor D3)
- GIPR (gastric inhibitory polypeptide receptor)
- GNAI2 (G protein subunit alpha i2)
- GPRASP1 (G protein-coupled receptor associated sorting protein 1)
- GRK1 (G protein-coupled receptor kinase 1)
- GRK2 (G protein-coupled receptor kinase 2)
- GRK3 (G protein-coupled receptor kinase 3)
- GRK4 (G protein-coupled receptor kinase 4)
- GRK6 (G protein-coupled receptor kinase 6)
- GRK7 (G protein-coupled receptor kinase 7)
- GRM5 (glutamate metabotropic receptor 5)
- GTF2H2 (general transcription factor IIH subunit 2)
- INPP5A (inositol polyphosphate-5-phosphatase A)
- KLK14 (kallikrein related peptidase 14)
- MGRN1 (mahogunin ring finger 1)
- MIR101-1 (microRNA 101-1)
- MIR20A (microRNA 20a)
- MRAP (melanocortin 2 receptor accessory protein)
- MRAP2 (melanocortin 2 receptor accessory protein 2)
- NECAB2 (N-terminal EF-hand calcium binding protein 2)
- PADI2 (peptidyl arginine deiminase 2)
- PALM (paralemmin)
- PDE2A (phosphodiesterase 2A)
- PDE3A (phosphodiesterase 3A)
- PDE3B (phosphodiesterase 3B)
- PDE4B (phosphodiesterase 4B)
- PDE4D (phosphodiesterase 4D)
- PLEK (pleckstrin)
- PPP3CA (protein phosphatase 3 catalytic subunit alpha)
- PRKCA (protein kinase C alpha)
- PRKCB (protein kinase C beta)
- RGS1 (regulator of G protein signaling 1)
- RGS13 (regulator of G protein signaling 13)
- RGS14 (regulator of G protein signaling 14)
- RGS16 (regulator of G protein signaling 16)
- RGS17 (regulator of G protein signaling 17)
- RGS18 (regulator of G protein signaling 18)
- RGS19 (regulator of G protein signaling 19)
- RGS2 (regulator of G protein signaling 2)
- RGS20 (regulator of G protein signaling 20)
- RGS21 (regulator of G protein signaling 21)
- RGS4 (regulator of G protein signaling 4)
- RGS5 (regulator of G protein signaling 5)
- RGS7 (regulator of G protein signaling 7)
- RGS8 (regulator of G protein signaling 8)
- RNF113A (ring finger protein 113A)
- ROBO1 (roundabout guidance receptor 1)
- RPGRIP1L (RPGRIP1 like)
- SAG (S-antigen visual arrestin)
- SERPINE1 (serpin family E member 1)
- SH2B3 (SH2B adaptor protein 3)
- SLIT2 (slit guidance ligand 2)
- SLIT3 (slit guidance ligand 3)
- SNCA (synuclein alpha)
- UBQLN2 (ubiquilin 2)
- YWHAB (tyrosine 3-monooxygenase/tryptophan 5-monooxygenase activation protein beta)

Exact source: GO:0045744
